Phenotype: larval antennal lobe local neuron
Species: Drosophila melanogaster
Database: FlyBase phenotype annotations (phenotypic class, or the anatomical structure affected)
Description: A local interneuron that connects glomeruli within the larval antennal lobe. Many additionally extend into the subesophageal zone (Berck et al., 2016). Some of these die during metamorphosis and some are remodeled into adult neurons (Liou et al., 2018).
Identifier: FBbt:00007226
Synonyms: local interneuron of larval antennal lobe
Parent terms: is a larval interneuron; is a primary interneuron; is a antennal lobe local neuron; part of larval brain

Genes whose perturbation gives this phenotype (1):
- ems (empty spiracles): ems<3> (somatic clone) PMID:19055770
